# DNA insertion or deletion binding

Organism: Saccharomyces cerevisiae S288C
Source: Gene Ontology annotations
Aspect: molecular function
Evidence codes: IDA direct assay

Binding to a double-stranded DNA region containing an insertion or a deletion.

Genes annotated directly (3):
- MSH3 (mismatch repair protein MSH3): enables, IDA PMID:8805366
- PMS1 (ATP-binding mismatch repair protein): contributes to, IDA PMID:9368761
- MSH2 (mismatch repair ATPase MSH2): contributes to, IDA PMID:8805366

Further genes annotated to more specific terms (4):
MSH1, MLH2, NHP10, MSH6

Identifier: GO:0032135
Synonyms: insertion binding
Parent terms: is a mismatched DNA binding
Child terms with annotated genes: heteroduplex DNA loop binding (5); single base insertion or deletion binding (2); dinucleotide insertion or deletion binding (2)
